Organism: Gallus gallus
Source: Gene Ontology annotations
Aspect: biological process
Evidence codes: IEA electronic annotation

Genes annotated directly (1):
- PTPRC (protein tyrosine phosphatase, receptor type C): involved in, IEA

Further genes annotated to more specific terms (1):
- NCKAP1L (NCK associated protein 1 like)

GO term: negative regulation of T cell mediated cytotoxicity
Any process that stops, prevents, or reduces the rate of T cell mediated cytotoxicity.
Identifier: GO:0001915
Synonyms: down regulation of T cell mediated cytotoxicity; down-regulation of T cell mediated cytotoxicity; downregulation of T cell mediated cytotoxicity; negative regulation of T cell mediated apoptosis; negative regulation of T cell mediated cell death; negative regulation of T cell mediated cell killing
Parent terms: is a negative regulation of leukocyte mediated cytotoxicity; is a regulation of T cell mediated cytotoxicity; is a negative regulation of T cell mediated immunity
Regulates: negatively regulates T cell mediated cytotoxicity
Child terms with annotated genes: negative regulation of cytotoxic T cell degranulation (1)
